MP_FATIGUE
Mus musculus, MSigDB 2026.2.Mm, Mammalian Phenotype Ontology

easily exhausted due to mental or physical exertion

Exact source: MP:0002899

Members (84):
Ache, Cdk5rap1, Dcaf6, Kcnj11, Sprtn, Cacna1s, Piezo1, Ctcf, Orai1, Prkab2, Orm1, Coq8a, Dmd, Pnpla8, Neu2, Npl, Pygm, Sgcd, Ostn, Ncoa3, Apln, Col13a1, Mcu, Slc6a8, Cav2,
Fabp3, Slc18a3, Slc8a3, Ank1, Dhtkd1, Pus1, Mss51, L2hgdh, Tmem241, Ppard, Cav1, Hadha, Ttn, Cox7a2l, Sod2, Vgll2, Bub1b, Aggf1, Ppargc1a, Slc25a25, Aplnr, Chchd10, Cap2, Atp2a2, Mterf2,
Echs1, Eef1d, Jsrp1, Gnao1, Bex1, Gnai2, Syne1, Acadvl, Sco2, Slc6a6, Fhl1, Il10, Mettl21c, Ppargc1b, Ccr5, Pfkm, Agl, Slc16a3, D830005E20Rik, Gyg1, Mtmr14, Nebl, Pacsin2, Tph1, Chst14,
Ark2n, Mybpc2, Adck2, Cacna1c, Des, Lcorl, Aldh2, Nln, Coa8
